# gastrointestinal lymphoma

Organism: Xenopus tropicalis
Source: Alliance of Genome Resources disease annotations
Evidence codes: IEA electronic annotation

Associated genes (1):
- kmt2d (lysine methyltransferase 2D): marker via orthology, IEA based on KMT2D (Hsa)

Identifier: DOID:903
Parent terms: is a lymphoma; is a gastrointestinal system cancer
